Organism: Mus musculus
Source: Mouse Genome Informatics, Mammalian Phenotype annotations of single-gene genotypes

Genes whose perturbation gives this phenotype (9):
- Bmp7 (bone morphogenetic protein 7): Bmp7<tm1.2Dgra>/Bmp7<tm1.2Dgra> PMID:19127565
- Krt6a (keratin 6A): Krt6a/Krt6b<tm1Cou>/Krt6a/Krt6b<tm1Cou> PMID:10953016
- Cdkn1c (cyclin dependent kinase inhibitor 1C): Cdkn1c<tm1Bbd>/Cdkn1c<tm1Bbd> PMID:9136926
- St14 (suppression of tumorigenicity 14 (colon carcinoma)): St14<Gt(RST485)Byg>/St14<Gt(RST485)Byg> PMID:16651618; St14<Gt(XM184)Byg>/St14<Gt(XM184)Byg> PMID:16651618
- Sostdc1 (sclerostin domain containing 1): Sostdc1<shk>/Sostdc1<shk>
- Gskip (GSK3B interacting protein): Gskip<tm1.2Ekn>/Gskip<tm1.2Ekn> PMID:26582204
- Tbx1 (T-box 1): Tbx1<tm1.1Dsr>/Tbx1<tm1.1Dsr> PMID:22371266
- Lmna (lamin A): Lmna<Dhe>/Lmna<Dhe> PMID:20376364
- Krt6b (keratin 6B): Krt6a/Krt6b<tm1Cou>/Krt6a/Krt6b<tm1Cou> PMID:10953016

Further genes annotated to more specific terms (64):
- Alx1 (ALX homeobox 1)
- am (amputated)
- Arid5b (AT-rich interaction domain 5B)
- Bnc2 (basonuclin zinc finger protein 2)
- Cdon (cell adhesion associated, oncogene regulated)
- Chd7 (chromodomain helicase DNA binding protein 7)
- Csgalnact1 (chondroitin sulfate N-acetylgalactosaminyltransferase 1)
- Csrnp1 (cysteine-serine-rich nuclear protein 1)
- Cyp51 (cytochrome P450, family 51)
- Dlx2 (distal-less homeobox 2)
- Dlx5 (distal-less homeobox 5)
- E330023G01Rik (RIKEN cDNA E330023G01 gene)
- Ece1 (endothelin converting enzyme 1)
- Eda (ectodysplasin-A)
- Ednrb (endothelin receptor type B)
- Esrp1 (epithelial splicing regulatory protein 1)
- Eya1 (EYA transcriptional coactivator and phosphatase 1)
- Eya4 (EYA transcriptional coactivator and phosphatase 4)
- Far (first arch)
- Fgf10 (fibroblast growth factor 10)
- Fgf9 (fibroblast growth factor 9)
- Fgfr2 (fibroblast growth factor receptor 2)
- Fgfr3 (fibroblast growth factor receptor 3)
- Foxc2 (forkhead box C2)
- Foxf2 (forkhead box F2)
- Foxn3 (forkhead box N3)
- Fst (follistatin)
- Glg1 (golgi apparatus protein 1)
- Gli2 (GLI-Kruppel family member GLI2)
- Gli3 (GLI-Kruppel family member GLI3)
- Gsc (goosecoid homeobox)
- Hyal2 (hyaluronoglucosaminidase 2)
- Inhba (inhibin beta-A)
- Irf6 (interferon regulatory factor 6)
- Jag2 (jagged 2)
- Kcnj13 (potassium inwardly-rectifying channel, subfamily J, member 13)
- Kcnj2 (potassium inwardly-rectifying channel, subfamily J, member 2)
- Memo1 (mediator of cell motility 1)
- Mn1 (Mn1 proto-oncogene, transcriptional regulator)
- Msx1 (msh homeobox 1)
- Nedd4 (neural precursor cell expressed, developmentally down-regulated 4)
- Pax6 (paired box 6)
- Pax9 (paired box 9)
- Pdgfc (platelet-derived growth factor, C polypeptide)
- Pds5b (PDS5 cohesin associated factor B)
- Phc1 (polyhomeotic 1)
- Prickle1 (prickle planar cell polarity protein 1)
- Prrx1 (paired related homeobox 1)
- Rspo2 (R-spondin 2)
- Schip1 (schwannomin interacting protein 1)
- Sgpl1 (sphingosine phosphate lyase 1)
- sho (shorthead)
- Sirt1 (sirtuin 1)
- Specc1l (sperm antigen with calponin homology and coiled-coil domains 1-like)
- Spry2 (sprouty RTK signaling antagonist 2)
- Tbx22 (T-box 22)
- Tcof1 (treacle ribosome biogenesis factor 1)
- Tgfb2 (transforming growth factor, beta 2)
- Tiparp (TCDD-inducible poly(ADP-ribose) polymerase)
- Tmem107 (transmembrane protein 107)
- Vax1 (ventral anterior homeobox 1)
- Wdr19 (WD repeat domain 19)
- Zeb1 (zinc finger E-box binding homeobox 1)
- Zfp950 (zinc finger protein 950)

Phenotype: abnormal hard palate morphology
any structural anomaly of the anterior part of the palate that is supported by and includes the palatal extensions of the maxillary and palatine bones in the adult
Identifier: MP:0003756
Parent terms: is a abnormal secondary palate morphology
Child terms with annotated genes: abnormal palatal rugae morphology (13); abnormal palate bone morphology (55); absent hard palate (2); cleft hard palate (3)
